Organism: Canis lupus familiaris
Source: Gene Ontology annotations
Aspect: biological process
Evidence codes: IBA biological aspect of ancestor; IEA electronic annotation; ISS sequence or structural similarity

Genes annotated directly (2):
- SHOC2 (SHOC2 leucine rich repeat scaffold protein): involved in, IBA
- RAPGEF2 (Rap guanine nucleotide exchange factor 2): involved in, ISS

Genes annotated directly: involved in, IBA; IEA (6):
BDNF, KIDINS220, NGF, NTF3, NTF4, NTRK1

GO term: nerve growth factor signaling pathway
The series of molecular signals initiated by nerve growth factor (NGF) binding to its receptor on the surface of a target cell, and ending with the regulation of a downstream cellular process, e.g. transcription.
Identifier: GO:0038180
Synonyms: nerve growth factor signalling pathway; NGF signaling pathway
Parent terms: is a neurotrophin signaling pathway; part of cellular response to nerve growth factor stimulus
